# urinary system cancer

Organism: Rattus norvegicus
Source: Alliance of Genome Resources disease annotations
Further genes annotated only to more specific terms: 397
Evidence codes: IEA electronic annotation

An organ system cancer that is located in the kidneys, ureteres, bladder or urethra.

Associated genes (2):
- Wnt2 (Wnt family member 2): implicated via orthology, IEA based on WNT2 (Hsa)
- Nqo1 (NAD(P)H quinone dehydrogenase 1): implicated via orthology, IEA based on NQO1 (Hsa)

Identifier: DOID:3996
Synonyms: cancer of the urinary tract; Cancer of Urinary Tract; Urinary Tract Cancer; urinary tract cancers; Urological Cancer; urological cancers
Parent terms: is a organ system cancer; is a urinary system disease; is a Urologic Neoplasms
Child terms with annotated genes: urinary bladder cancer (198); kidney cancer (288)
